Organism: Canis lupus familiaris
Source: Gene Ontology annotations
Aspect: biological process
Evidence codes: IEA electronic annotation

Genes annotated directly (1):
- GPER1 (G protein-coupled estrogen receptor 1): involved in, IEA

Further genes annotated to more specific terms (21):
ANGPTL4, APOE, BRCA1, DCAF5, ERLIN1, ERLIN2, FANCD2OS, FGF19, KIF12, MARCHF6, PDGFB, PIBF1, PROX1, SIK1, SNAI1, SNAI2, SPHK1, TMX1, TRIB3, UBR4, WDTC1

GO term: negative regulation of lipid biosynthetic process
Any process that stops, prevents, or reduces the frequency, rate or extent of the chemical reactions and pathways resulting in the formation of lipids.
Identifier: GO:0051055
Synonyms: down regulation of lipid biosynthetic process; down-regulation of lipid biosynthetic process; downregulation of lipid biosynthetic process; negative regulation of lipid anabolism; negative regulation of lipid biosynthesis; negative regulation of lipid formation
Parent terms: is a negative regulation of biosynthetic process; is a negative regulation of lipid metabolic process; is a regulation of lipid biosynthetic process
Regulates: negatively regulates lipid biosynthetic process
Child terms with annotated genes: negative regulation of triglyceride biosynthetic process (2); negative regulation of steroid biosynthetic process (9); negative regulation of fatty acid biosynthetic process (10); negative regulation of phospholipid biosynthetic process (1); negative regulation of sphingolipid biosynthetic process (1)
